CAL-51
Homo sapiens, Harmonizome dataset GDSC Cell Line Gene Expression Profiles

Set type: cell line
Association: gene-cell line associations by differential expression of gene across cell lines
Measurement: gene expression by microarray

High expression (201):
LEFTY1 STX18 PUDP CA8 NUDT9 TNNC1 ALAD ASRGL1 KLHL3 MSX1 PTGDS PREX2 SUCLG1 CILP ASB9 SLC6A4 HIGD1A DDAH2 PDHB CRYL1 CRYM OLFML1 IHH WDR82 COQ2
FABP3 FGFR2 UBE2D2 ITM2C CNIH4 MPC2 TRPC6 RASL12 MEOX1 FOLR1 HOXD1 GLB1 GSTM3 SETD4 PRRX2 SOX17 GRB14 SLC12A3 UBE2D4 ANK1 AHCY EGFL6 AMD1 NUDT15 VPS54
CLIC1 TMEM160 PGM1 PKP2 MDK WARS2 CSPG5 ZG16 F2 HTR1D CYB5A TLN2 PBX2 COG2 HAAO PDPN NR2F2 APOA1 NPM3 LIPF STX3 MMP11 PXMP2 PRODH ARSL
CDC42EP4 CYP2C18 DAO ERLIN1 PLCE1 HMGCS2 RIPK2 CYP2B6 FOXE3 DEFB1 LIPG CBR3 KAZALD1 DEPTOR UPK1B HOXA10 MSMB CYP2C9 ACAA2 LIPC CTSE LSM2 COPS4 CNOT1 LGR4
ANXA4 GSTK1 ETHE1 PLLP DYNLL1 GLYR1 MGST2 ZHX2 ABCD3 KLK13 CARMIL1 ALDH18A1 MANSC1 DECR1 BMPR1B B4GALT4 SOSTDC1 DAPK1 RAB15 CYFIP1 LGALS2 ATP7B HNRNPA0 HDDC2 PPCS
SPRY1 SLC7A9 GYG2 PLAC1 CENPS PIGC CA2 ATP5IF1 AMBP HDAC3 PROC TAF15 MAL UNC93A CLDN18 MST1L EMC8 SERPINA2 PAFAH1B1 ATP6V0A2 SGCA CD7 FAM32A ANK3 KLHDC2
PTGER2 ISYNA1 CTH NSUN7 USP3 GSTM4 RBKS H4C3 BCO1 CSF3R NVL GNG11 SLC38A4 RNASET2 ZNF80 CHST2 CBY1 GSTP1 LIN28A HINT1 SGK2 DOK4 GAL3ST1 PECR GTF2E1
ACSM3 ZBTB24 TPK1 SLC3A1 LGALS7 POLR3B FCGBP HOXA9 APOC1 ITM2B SEC23IP MATCAP2 TWF2 FKBP1B PNPLA4 STOML2 NEK11 PHGDH SLC7A7 GPC3 ICMT SAT1 MTA2 VLDLR ECHDC2
HAPLN2

Low expression (318):
CTTNBP2NL, GTF2H3, IRAK4, RBM48, DBT, LARS1, HIBADH, SLC35E1, PGF, CEP152, SCRN3, RCAN3, LY6G6C, CDC37, ALPK1, ZNF611, PDS5B, NSMCE2, ADAM19, RNF19A, ADGRD2, VPS13C, KLHL24, PDE6B, FBXL6,
KCNK12, ZFC3H1, MEGF8, DMC1, ZNF160, MRPL41, PDE4C, MS4A2, RPH3A, HSPA1B, H2AJ, TEP1, ZNF407, ATXN7L1, GABBR2, JAK1, RIMS2, PHF20, IGSF9B, STYK1, CHN2, GAS2, AP5Z1, SUZ12P1, FBXW12,
IRAK1BP1, ZNF652, SSR3, HAUS2, OGFOD2, CHRNA5, SMC6, PHF20L1, CAMKK2, SSPN, ERCC4, TTLL3, CHD1, AKAP9, PMEPA1, APOBR, U2SURP, ATG12, GAST, TCF4, GPR68, SYTL2, CPA2, TRMT1, OPRL1,
B3GALT4, HCG18, ARHGEF15, RSL1D1, RAB33A, INHBA, PCNX2, NIPBL, SREK1IP1, POLR1F, PLSCR2, ADAM23, XRCC2, LYL1, PRKG2, NSUN5P1, MEG3, TUT7, PBOV1, ZBTB43, TRPM1, PDE11A, H2BC11, SPPL2B, CEP164,
RAB27B, ELP6, POLH, GNL3L, KCTD5, UTP11, GFOD1, GP1BA, HTR7, PIK3CA, SMAD5, ROCK2, PARVB, PKN2, CYP39A1, PLXNA2, RAB3GAP2, POU4F2, RFX3, MPHOSPH8, GRIK2, SOX2, CASP2, KCNJ6, CDK11A,
TARS2, FGB, CCDC71, TAS2R14, RECQL, EPHB6, ZNF148, SH2D3A, FSD1, ZNF394, BSDC1, UBE2W, LARP4, ELK4, DST, TNKS2, PTH1R, RIF1, TAF1, KRIT1, SPATA1, TIMP3, SLC2A3P1, MMP7, SND1-IT1,
DIP2A, HHAT, GOLGA4, B3GAT1, BTN3A2, TPR, NOD2, SLC66A1, PDIA2, COPA, TSR1, EPM2AIP1, JAKMIP2, SLC17A7, VGF, AKR1B10, CAMTA1, NFAT5, LILRA1, FUBP1, CSF1R, ABCD1, COL19A1, ACSL4, SSTR4,
CACNG1, TRANK1, BHLHE41, ROCK1, TIMM50, LRRN2, NLRP3, IL36R, NUDT7, GPR137B, NR3C1, CHRNB1, TPM3, KLC1, RASA2, G6PD, AKAP8L, NPPB, IL9R, SOS2, LMTK2, KRR1, HHCM, DTX2, OR5I1,
MELTF, EIF1AY, SLC25A16, IFIT3, ATP8B1, CUL4B, UPF2, ZKSCAN1, RPS6KA6, SLC31A1, IFNA17, ATM, DCLRE1C, KMT2A, IGLJ3, SLC6A2, RNF44, OXNAD1, KCNQ1, SLC25A37, NOCT, LTB4R, TNP2, TRPS1, MTUS2,
TSHR, LILRB4, TANC2, KIAA0894, CLEC4A, IFI6, OSBPL8, FKBP14, C1QTNF1, LOC157562, SLC15A2, MINDY2, LRRTM2, TNR, ZNF669, USP53, RAD50, KCNH4, SBNO2, AHCTF1, TRAIP, SART1, LPIN1, SREK1, PRKAB2,
N4BP3, MED6, TLE5, NUBPL, THBS4, YIPF4, HMX1, MLH1, OR2F2, MBTD1, DUSP10, POLR3F, BACH2, PTCD2, HBEGF, CENPB, NDUFA9, USP29, ALDH1A3, POLR2J2, RB1CC1, FAM13C, SENP6, HSD3B2, FGF23,
KRT6B, H3C6, PHC3, CORO2B, TNN, LOC145678, ADGRB1, NT5C, PFDN2, APBB3, SYT1, TOP3B, A2M, MPP3, WBP2, NFIX, XAF1, SCN7A, VEZT, PDCL, ARHGEF26, SERPIND1, GPC6, LOC399491, SRPRA,
ADRA2B, CDRT4, PRSS50, SCAF4, MBNL3, TH, NAPG, ONECUT2, RBBP6, NTN1, FOXE1, DNAJB14, MAS1, GABRR1, APOBEC1, TGFB2, ANKS1B, SIRAL2
